Organism: Mus musculus
Source: Gene Ontology annotations
Aspect: biological process
Evidence codes: IBA biological aspect of ancestor; IEA electronic annotation; IMP mutant phenotype; ISO sequence orthology; ISS sequence or structural similarity

Genes annotated directly (4):
- Nsg2 (neuron specific gene family member 2): involved in, IBA
- Caly (calcyon neuron-specific vesicular protein): involved in, IBA
- Nsg1 (neuron specific gene family member 1): involved in, ISS; IBA; ISO; IEA
- Akap5 (A kinase anchor protein 5): involved in, IMP (part of synapse assembly) PMID:22623657

GO term: postsynaptic neurotransmitter receptor cycle
The process during which neurotransmitter receptors in the postsynaptic specialization membrane are recycled via the endosome. This cycle includes release from anchoring (trapping), diffusion in the synaptic membrane to the postsynaptic endocytic region, endocytosis, transport to the endosome, recycling in the endosome, transport back the synaptic membrane and subsequent trapping in the postsynaptic specialization membrane.
Identifier: GO:0099630
Parent terms: is a establishment of localization in cell; is a neurotransmitter receptor cycle
